ETV6/RUNX1
Homo sapiens, TransmiR v3, literature

Repressed microRNAs (1):
- hsa-mir-181a-1: PMID 26580398
